# meiotic chromosome separation

Organism: Arabidopsis thaliana
Source: Gene Ontology annotations
Aspect: biological process
Evidence codes: IBA biological aspect of ancestor; IMP mutant phenotype

The process in which chromosomes are physically detached from each other during meiosis.

Genes annotated directly (2):
- ESP: acts upstream of or within, IMP PMID:16582011 | involved in, IBA
- HTR12 (Histone superfamily protein): acts upstream of or within, IMP PMID:21635586

Identifier: GO:0051307
Synonyms: chromosome separation during meiosis; meiotic chromosome resolution
Parent terms: is a chromosome separation; is a meiotic cell cycle process; part of meiotic chromosome segregation
